Disease: portal hypertension
Species: Mus musculus
Database: Alliance of Genome Resources disease annotations
Description: Abnormal increase of resistance to blood flow within the hepatic PORTAL SYSTEM, frequently seen in LIVER CIRRHOSIS and conditions with obstruction of the PORTAL VEIN.
Identifier: DOID:10762
Synonyms: Cruveilhier Baumgarten Syndrome; NCPH
Parent terms: is a hepatic vascular disease
Child terms with annotated genes: esophageal varix (1)
Evidence codes: IEA electronic annotation

Associated genes (51):
- Fgfr2 (fibroblast growth factor receptor 2): marker via orthology, IEA based on Fgfr2 (Rno)
- Gimap5 (GTPase, IMAP family member 5): implicated via orthology, IEA based on GIMAP5 (Hsa)
- Ddc (dopa decarboxylase): marker via orthology, IEA based on Ddc (Rno)
- Pik3r1 (phosphoinositide-3-kinase regulatory subunit 1): implicated via orthology, IEA based on Pik3r1 (Rno)
- Arrb2 (arrestin, beta 2): marker via orthology, IEA based on ARRB2 (Hsa), Arrb2 (Rno)
- Pten (phosphatase and tensin homolog): implicated via orthology, IEA based on Pten (Rno)
- Mtor (mechanistic target of rapamycin kinase): implicated via orthology, IEA based on Mtor (Rno)
- Bdkrb2 (bradykinin receptor, beta 2): implicated via orthology, IEA based on Bdkrb2 (Rno)
- Ccl12 (C-C motif chemokine ligand 12): marker via orthology, IEA based on CCL2 (Hsa)
- Prkcd (protein kinase C, delta): marker via orthology, IEA based on PRKCD (Hsa)
- Ednra (endothelin receptor type A): implicated via orthology, IEA based on Ednra (Rno)
- Ren1 (renin 1 structural): implicated via orthology, IEA based on REN (Hsa)
- Cpeb1 (cytoplasmic polyadenylation element binding protein 1): marker via orthology, IEA based on Cpeb1 (Rno)
- Nr1d1 (nuclear receptor subfamily 1, group D, member 1): marker via orthology, IEA based on Nr1d1 (Rno)
- Nos1 (nitric oxide synthase 1, neuronal): implicated via orthology, IEA based on Nos1 (Rno)
- Avpr1a (arginine vasopressin receptor 1A): marker via orthology, IEA based on AVPR1A (Hsa)
- Prl (prolactin): implicated via orthology, IEA based on Prl (Rno)
- Gch1 (GTP cyclohydrolase 1): marker via orthology, IEA based on Gch1 (Rno)
- Cx3cr1 (C-X3-C motif chemokine receptor 1): marker via orthology, IEA based on Cx3cr1 (Rno)
- Ngfr (nerve growth factor receptor (TNFR superfamily, member 16)): marker via orthology, IEA based on Ngfr (Rno)
- Ednrb (endothelin receptor type B): implicated via orthology, IEA based on Ednrb (Rno)
- Dguok (deoxyguanosine kinase): implicated via orthology, IEA based on DGUOK (Hsa)
- Dbh (dopamine beta hydroxylase): marker via orthology, IEA based on Dbh (Rno)
- F5 (coagulation factor V): marker via orthology, IEA based on F5 (Hsa), F5 (Rno)
- Nos3 (nitric oxide synthase 3, endothelial cell): implicated via orthology, IEA based on Nos3 (Rno)
- Timp2 (tissue inhibitor of metalloproteinase 2): implicated via orthology, IEA based on Timp2 (Rno)
- Alox5 (arachidonate 5-lipoxygenase): implicated via orthology, IEA based on Alox5 (Rno)
- Cx3cl1 (C-X3-C motif chemokine ligand 1): marker via orthology, IEA based on Cx3cl1 (Rno)
- Tnf (tumor necrosis factor): marker via orthology, IEA based on Tnf (Rno)
- Ren2 (renin 2 tandem duplication of Ren1): implicated via orthology, IEA based on REN (Hsa)
- Th (tyrosine hydroxylase): marker via orthology, IEA based on Th (Rno)
- Grk2 (G protein-coupled receptor kinase 2): marker via orthology, IEA based on Grk2 (Rno)
- Vegfa (vascular endothelial growth factor A): marker via orthology, IEA based on Vegfa (Rno)
- Dusp1 (dual specificity phosphatase 1): marker via orthology, IEA based on Dusp1 (Rno)
- Angpt2 (angiopoietin 2): implicated via orthology, IEA based on Angpt2 (Rno)
- Cpeb4 (cytoplasmic polyadenylation element binding protein 4): marker via orthology, IEA based on CPEB4 (Hsa)
- Edn1 (endothelin 1): implicated via orthology, IEA based on Edn1 (Rno)
- Gimap3 (GTPase, IMAP family member 3): implicated via orthology, IEA based on GIMAP5 (Hsa)
- Avp (arginine vasopressin): implicated via orthology, IEA based on Avp (Rno)
- Hmox1 (heme oxygenase 1): implicated via orthology, IEA based on Hmox1 (Rno)
- Serpinf1 (serine (or cysteine) peptidase inhibitor, clade F, member 1): marker via orthology, IEA based on Serpinf1 (Rno)
- Hsp90aa1 (heat shock protein 90, alpha (cytosolic), class A member 1): marker via orthology, IEA based on Hsp90aa1 (Rno)
- Nr1h4 (nuclear receptor subfamily 1, group H, member 4): implicated via orthology, IEA based on Nr1h4 (Rno)
- Ccl2 (C-C motif chemokine ligand 2): marker via orthology, IEA based on CCL2 (Hsa)
- Vash1 (vasohibin 1): marker via orthology, IEA based on Vash1 (Rno) | implicated via orthology, IEA based on VASH1 (Hsa)
- Mapk1 (mitogen-activated protein kinase 1): implicated via orthology, IEA based on Mapk1 (Rno)
- Jak2 (Janus kinase 2): implicated via orthology, IEA based on JAK2 (Hsa), Jak2 (Rno)
- Il1b (interleukin 1 beta): marker via orthology, IEA based on Il1b (Rno)
- Ptgs2 (prostaglandin-endoperoxide synthase 2): implicated via orthology, IEA based on Ptgs2 (Rno)
- Xdh (xanthine dehydrogenase): marker via orthology, IEA based on Xdh (Rno)
- Tmem67 (transmembrane protein 67): implicated via orthology, IEA based on TMEM67 (Hsa)

Further genes annotated to more specific terms (1):
Alb
